Organism: Homo sapiens
Source: GenCC gene-disease validity submissions

Genes (1):
- RASA1 (RAS p21 protein activator 1): supportive (autosomal dominant, Orphanet) PMID:18446851 PMID:21348050

Disease: Parkes Weber syndrome
Identifier: MONDO:0012017
